Organism: Homo sapiens
Source: miEAA, miRTarBase mature

microRNAs (54):
hsa-let-7f-5p, hsa-miR-1262, hsa-miR-150-5p, hsa-miR-153-5p, hsa-miR-155-5p, hsa-miR-186-3p, hsa-miR-1908-3p, hsa-miR-24-3p, hsa-miR-25-3p, hsa-miR-30a-5p, hsa-miR-3129-3p, hsa-miR-3145-5p, hsa-miR-3199, hsa-miR-32-5p, hsa-miR-335-5p, hsa-miR-363-3p, hsa-miR-365a-5p, hsa-miR-365b-5p, hsa-miR-367-3p, hsa-miR-383-3p, hsa-miR-4266, hsa-miR-4284, hsa-miR-4499, hsa-miR-4506, hsa-miR-4537,
hsa-miR-455-3p, hsa-miR-4695-5p, hsa-miR-4701-3p, hsa-miR-4779, hsa-miR-500a-3p, hsa-miR-503-5p, hsa-miR-508-5p, hsa-miR-5186, hsa-miR-5583-5p, hsa-miR-651-5p, hsa-miR-6512-3p, hsa-miR-6516-5p, hsa-miR-661, hsa-miR-6720-5p, hsa-miR-6736-5p, hsa-miR-6742-3p, hsa-miR-6747-3p, hsa-miR-6776-5p, hsa-miR-6778-3p, hsa-miR-6849-3p, hsa-miR-6850-3p, hsa-miR-6857-3p, hsa-miR-7109-3p, hsa-miR-766-3p, hsa-miR-767-5p,
hsa-miR-7977, hsa-miR-8052, hsa-miR-92a-3p, hsa-miR-92b-3p

microRNA set: SLC33A1
